Organism: Homo sapiens
Source: Harmonizome dataset NURSA Protein-Protein Interactions
Set type: interacting protein
Association: protein-protein associations by co-occurrence of proteins in complexes recovered using IP-MS
Measurement: protein complex by immuno-precipitation followed by mass spectrometry

Genes (2):
MYH14, HIP1R

Gene list: HUWE1
HECT, UBA and WWE domain containing 1, E3 ubiquitin protein ligase. This gene encodes a protein containing a C-terminal HECT (E6AP type E3 ubiquitin protein ligase) domain that functions as an E3 ubiquitin ligase. The encoded protein is required for the ubiquitination and subsequent degradation of the anti-apoptotic protein Mcl1 (myeloid cell leukemia sequence 1 (BCL2-related)). This protein also ubiquitinates the p53 tumor suppressor, core histones, and DNA polymerase beta. Mutations in this gene are associated with Turner type X-linked syndromic mental retardation. [provided by RefSeq, Aug 2013] (NCBI Entrez Gene Database, 10075)
Link: http://www.ncbi.nlm.nih.gov/gene/10075
